Organism: Homo sapiens
Source: Orphanet rare diseases and associated genes

Associated genes (1):
- PDGFRB (platelet derived growth factor receptor beta): part of a fusion gene, PMID:23489324

Disease: Myeloid/lymphoid neoplasm associated with PDGFRB rearrangement
A rare, malignant, neoplastic disease characterized by clonal proliferation of myeloid and/or lymphoid precursors harboring rearrangements in the PDGFRB gene, in the blood, bone marrow and often other tissues as well (spleen, lymph nodes, skin, etc.). It usually presents as chronic myelomonocytic leukemia with eosinophilia, chronic eosinophilic leukemia, atypical chronic myelogenous leukemia, juvenile myelomonocytic leukemia, myelodysplastic syndrome, acute myeloid leukemia or acute lymphoblastic leukemia. Patients usually present with anemia, leukocytosis, monocytosis, eosinophilia and/or splenomegaly, or systemic symptoms, such as fever, sweating and/or weight loss.
Identifier: ORPHA:168950
Parent terms: is a Myeloid/lymphoid neoplasms associated with eosinophilia and abnormality of PDGFRA, PDGFRB, FGFR1 or JAK2
